CCR7 chemokine receptor binding
Rattus norvegicus, Gene Ontology annotations

Binding to a CCR7 chemokine receptor.

Identifier: GO:0031732
Synonyms: MIP-3 beta receptor binding; type 1 EBV-induced G-protein coupled receptor binding
Parent terms: is a CCR chemokine receptor binding
Aspect: molecular function
Evidence codes: ISO sequence orthology

Genes annotated directly (2):
- Ccl19 (C-C motif chemokine ligand 19): enables, ISO
- Ccl21 (C-C motif chemokine ligand 21): enables, ISO
